Compound: METHYLDOPA ANHYDROUS
Species: Homo sapiens
Database: DGIdb

Targets (31):
- ADRA2A (adrenoceptor alpha 2A): agonist; ChEMBL, TEND, TdgClinicalTrial
- ADRA2B (adrenoceptor alpha 2B): agonist; ChEMBL
- ADRA2C (adrenoceptor alpha 2C): agonist; ChEMBL
- ALDH1A1 (aldehyde dehydrogenase 1 family member A1): DTC
- APEX1 (apurinic/apyrimidinic endodeoxyribonuclease 1): DTC
- ARG2 (arginase 2): PharmGKB
- BAZ2B (bromodomain adjacent to zinc finger domain 2B): DTC
- BLM (BLM RecQ like helicase): DTC
- CASP6 (caspase 6): DTC
- CBX1 (chromobox 1): DTC
- COMT (catechol-O-methyltransferase): PharmGKB
- CYP1A2 (cytochrome P450 family 1 subfamily A member 2): DTC
- CYP2C19 (cytochrome P450 family 2 subfamily C member 19): DTC
- CYP2C9 (cytochrome P450 family 2 subfamily C member 9): DTC
- CYP2D6 (cytochrome P450 family 2 subfamily D member 6 (gene/pseudogene)): DTC
- CYP3A4 (cytochrome P450 family 3 subfamily A member 4): DTC
- DDC (dopa decarboxylase): inhibitor; GuideToPharmacology
- DRD2 (dopamine receptor D2): TTD
- EHMT2 (euchromatic histone lysine methyltransferase 2): DTC
- FEN1 (flap structure-specific endonuclease 1): DTC
- GMNN (geminin DNA replication inhibitor): DTC
- HSD17B10 (hydroxysteroid 17-beta dehydrogenase 10): DTC
- KDM4A (lysine demethylase 4A): DTC
- KDM4E (lysine demethylase 4E): DTC
- MMP9 (matrix metallopeptidase 9): PharmGKB
- MPHOSPH8 (M-phase phosphoprotein 8): DTC
- POLB (DNA polymerase beta): DTC
- POLI (DNA polymerase iota): DTC
- POLK (DNA polymerase kappa): DTC
- RECQL (RecQ like helicase): DTC
- RGS4 (regulator of G protein signaling 4): DTC
